Loss of Function of SMAD2/3 in Cancer
Homo sapiens, miEAA, miRPathDB Reactome mature

microRNAs (40):
- hsa-miR-301b-3p
- hsa-let-7f-2-3p
- hsa-miR-4295
- hsa-miR-1185-2-3p
- hsa-miR-519c-3p
- hsa-miR-130a-3p
- hsa-miR-503-3p
- hsa-miR-202-5p
- hsa-miR-454-3p
- hsa-miR-4643
- hsa-miR-205-5p
- hsa-miR-125a-5p
- hsa-miR-29b-1-5p
- hsa-miR-323a-3p
- hsa-miR-145-5p
- hsa-miR-106a-5p
- hsa-miR-574-3p
- hsa-miR-200a-3p
- hsa-miR-449a
- hsa-miR-146a-5p
- hsa-miR-130b-3p
- hsa-miR-1185-1-3p
- hsa-miR-93-5p
- hsa-miR-449b-5p
- hsa-miR-199a-5p
- hsa-miR-519a-3p
- hsa-miR-590-5p
- hsa-miR-20a-5p
- hsa-miR-3666
- hsa-miR-27a-3p
- hsa-miR-27b-3p
- hsa-miR-19a-3p
- hsa-miR-34c-5p
- hsa-miR-6072
- hsa-miR-15b-5p
- hsa-miR-17-5p
- hsa-miR-18a-5p
- hsa-miR-519b-3p
- hsa-miR-6891-3p
- hsa-miR-301a-3p
